alpha-galactosidase activity
Xenopus laevis, Gene Ontology annotations

Catalysis of the hydrolysis of terminal, non-reducing alpha-D-galactose residues in alpha-D-galactosides, including galactose oligosaccharides, galactomannans and galactolipids.

Identifier: GO:0004557
Synonyms: melibiase activity
Parent terms: is a galactosidase activity
Aspect: molecular function
Evidence codes: IEA electronic annotation

Genes annotated directly (3):
- gla.S (galactosidase alpha S homeolog): enables, IEA
- naga.L (N-acetylgalactosaminidase, alpha- L homeolog): enables, IEA
- naga.S (N-acetylgalactosaminidase, alpha- S homeolog): enables, IEA
